Organism: Mus musculus
Source: Alliance of Genome Resources disease annotations
Evidence codes: IEA electronic annotation

Associated genes (1):
- Entpd1 (ectonucleoside triphosphate diphosphohydrolase 1): implicated via orthology, IEA based on ENTPD1 (Hsa)

Disease: hereditary spastic paraplegia 64
A hereditary spastic paraplegia that has material basis in mutation in the ENTPD1 gene on chromosome 10q24.
Identifier: DOID:0110815
Synonyms: autosomal recessive spastic paraplegia 64; autosomal recessive spastic paraplegia type 64; SPG64
Parent terms: is a autosomal recessive disease; is a hereditary spastic paraplegia
